increased fatty acid oxidation
Rattus norvegicus, Rat Genome Database, Mammalian Phenotype annotations

increased rate or incidence of the process of removal of one or more electrons from a fatty acid, with or without the concomitant removal of a proton or protons, by reaction with an electron-accepting substance, by addition of oxygen or by removal of hydrogen

Identifier: MP:0014171
Parent terms: is a abnormal fatty acid oxidation

Genes whose perturbation gives this phenotype (1):
- Tbc1d1 (TBC1 domain family member 1): PMID:28808062
